Organism: Homo sapiens
Source: DisGeNET, all sources
Class: Disease or Syndrome

Score below 0.1, mostly text-mined (20):
- CYP2B6 (cytochrome P450 family 2 subfamily B member 6)
- CYP1A2 (cytochrome P450 family 1 subfamily A member 2)
- CYP1B1 (cytochrome P450 family 1 subfamily B member 1)
- CYP19A1 (cytochrome P450 family 19 subfamily A member 1)
- ERBB2 (erb-b2 receptor tyrosine kinase 2)
- FOS (Fos proto-oncogene, AP-1 transcription factor subunit)
- HSD11B2 (hydroxysteroid 11-beta dehydrogenase 2)
- IL6 (interleukin 6)
- KIR2DL1 (killer cell immunoglobulin like receptor, two Ig domains and long cytoplasmic tail 1)
- KRAS (KRas proto-oncogene, GTPase)
- NME1 (NME/NM23 nucleoside diphosphate kinase 1)
- RNU1-4 (RNA, U1 small nuclear 4)
- TP53 (tumor protein p53)
- UCN (urocortin)
- NCR1 (natural cytotoxicity triggering receptor 1)
- KLRK1 (killer cell lectin like receptor K1)
- HSD17B7 (hydroxysteroid 17-beta dehydrogenase 7)
- ULBP2 (UL16 binding protein 2)
- NCR3 (natural cytotoxicity triggering receptor 3)
- KLRC4-KLRK1 (KLRC4-KLRK1 readthrough)

Disease: Endometriosis of pelvis
UMLS: C0241880
